Transcription factor: SIN3B (SIN3 transcription regulator family member B)
Organism: Homo sapiens
Source: TFLink, small- and large-scale evidence (part 2 of 3)

Targets, continued:
HNRNPH3, SMIM29, RNF149, PSMD7, EIF4H, ADAM17, RANGAP1, ZDHHC18, CYB561D2, NUCLEOLIN, SELENOM, ZFYVE26, SUPT4H1, TMEM183A, PRKD3, SPATA13, PPP1R3F, ITGB1BP1, STX7, WBP1, PRKN, TSC1, ADPRHL1, PGM2L1, MED30,
MINPP1, SAT1, GET3, PHF7, EI24, SRSF3, PPID, ZNF697, MAPK9, CSAD, ATXN7L2, NUCKS1, NUBP1, ERN1, PLAGL2, TMEM243, GPT2, BSG, STEEP1, OSBPL7, ATMIN, RABL6, SOX7, YBX1, REX1BD,
ZNF639, FAM53A, CCDC167, FUZ, ERH, IDH3A, VIL1, HYPK, WDR46, KRT18, PPHLN1, EDF1, PMF1, CCNG1, MDC1, SAT2, ALOXE3, LRP10, ZNF576, NR0B2, MLF2, FXYD5, CDHR3, SPACA6, JARID2,
RAPGEF3, POLE3, OGFOD2, CNST, MRPS11, GOLT1B, ZNF823, FNDC3B, MRPL32, SLC25A33, AIFM2, MED9, AMD1, PRPF18, RP2, GUF1, UQCC4, FUBP1, PI4KA, ZMAT3, VEZT, TBL3, DDX27, KPNA6, ROCK2,
PDZK1IP1, CD46, ATL1, ZNF430, RBM22, ZBTB5, MAVS, MYB, INTS2, GOLGA5, MRPL33, MOB3A, LCMT1, ACKR2, CD274, USP2, SSTR5, ZNF696, WDR3, MTTP, C11orf65, SLC2A13, SUSD2, MEX3A, HIKESHI,
LRRC27, CCDC78, RNF111, TMSB10, NANP, ZSCAN30, SPDL1, GPX4, WDR20, LGALS3, UBXN2B, TRIM7, PCYOX1, FBXL14, UNK, MDH1B, GPRC5C, NIFK, PTRHD1, IPO9, NPR1, KIAA0586, ACTR2, SLIRP, DLEU1,
CCNE1, ZBTB6, DNAJC25, CUEDC1, BRF2, PRND, LAPTM4A, CDK10, BMS1, MERTK, STIL, FAM20B, SLC67A2, MCCC1, RANBP2, OTUD4, CISH, ZHX2, SF3B2, LRR1, RPL22L1, ZNF879, RPS29, GTF2A2, CALR3,
CFAP210, ERCC4, PGAP4, CDK17, TBC1D23, TUBB, CFL2, CBX2, KAT2B, RGS2, RAB1B, TIGD6, EXTL2, POFUT3, MORN4, ZBTB2, CDK8, GABPB1, RAPH1, ZNF486, SETDB2, FBXO48, TPM1, RPS17, SNRNP27,
FIGNL1, ABHD10, GABPA, FLII, INPP5B, CERS2, EIF1, MRPL10, CIMAP1C, TRPT1, STK3, ARHGAP11B, LPXN, SLC25A44, CAMK2D, BTD, AP1G1, CREBL2, RELT, ZNF227, BIK, IQSEC1, SUCLA2, MED21, HCN3,
TIMM13, BACE1, ELAPOR1, SLF1, PTPN11, CCN2, UNC13B, ZWINT, PPM1A, SCAPER, ASXL2, POP5, ZNF2, TLE4, NAF1, THAP1, UBLCP1, CAMK2N1, SLC27A5, UBE2N, USP15, REV1, HELLS, TERT, RPS13,
ATF5, NES, SMC5, ZNF398, RAB12, EIF2A, HSF2BP, SAAL1, GRHL1, METTL1, IGLV1-44, GLMP, GXYLT2, KANSL1L, SLC39A9, ATG13, HDHD3, CHST15, SYTL1, MAFA, RRAGA, INTS13, PARG, PEMT, INTS7,
QTGAL, ELK4, MAP2K3, C9orf43, H2AJ, SLC36A1, BTK, PNPO, METTL17, RBSN, RNF25, SLC25A39, BORCS7, DRC8, NDUFB5, MTRR, KIF9, DVL1, YTHDF1, LMBR1, KAT14, PSENEN, ZNF254, FASTKD1, RAD1,
STRADB, STAT2, MEF2B, CDK5RAP1, SLC9A6, ATG3, PLS1, BOLA1, DSCR8, TBC1D22A, CFAP53, TTC13, ZNF775, MDP1, EEF1AKMT3, VIPAS39, SBDS, ALAD, ABCC1, NUP133, CCDC97, QARS1, METTL21A, KIF3B, NLRP14,
GLRA1, CLN5, ACAP2, TMEM126B, MFAP1, COL1A1, TEX261, C15orf40, CCHCR1, ORC1, GEMIN8, RUNDC3A, C5AR1, FOXO1, ASH2L, CHD1L, TTC23, ATXN7, PSMD13, ADAM11, FGF8, OPA1, DHX9, EXOSC5, ZNF501,
MZF1, PASK, CDK5R1, PCLAF, SERINC5, ERGIC1, IFFO1, DDRGK1, NIPBL, SDF2, ALMS1, DNAJB5, SQSTM1, PRSS27, POC5, VRTN, CWC25, ZMYM4, ADRM1, ZBTB1, GATB, FMO5, THSD8, MAPK14, ACAD10,
INCA1, MAN2B1, VPS72, YIPF6, ANKHD1-EIF4EBP3, POLG, PPP4R3A, TTC5, KCTD10, NUDT4, SULT6B1, SLC35A3, UBXN1, PIK3C2A, RSPRY1, BBS4, SOWAHC, NAALADL2, CCDC82, TMEM132A, SLX4IP, IMPDH2, BCKDK, CYTH1, ARG2,
CFAP410, EARS2, INTS9, PARP3, IRF9, SNX33, C22orf23, KRI1, SAP30L, INTS4, TTC31, TEAD4, PDF, CATSPERD, F2RL1, CFAP57, EIF3F, CASP8, ACY1, CIZ1, STK40, OSBPL8, DOP1A, SKIL, HAUS3,
MSL2, GALNT4, AQP11, ADPGK, CARMIL2, NHSL1, C4orf36, CCS, SAE1, C5orf15, ZNF382, BNIP3L, CHMP1B, UHRF2, COPB2, ATAD5, HNRNPUL2, EXO1, SIK3, TEX2, E2F7, ASB13, CYP4F3, HPS3, ATP2B4,
COMMD6, PIK3R3, PDE12, TPK1, FAM78B, SLC26A6, STARD3, USP34, ATXN2, LRRC8B, ATAD3B, CEP20, CMC2, RELB, SNAP29, GOLGB1, COX7A2L, ZSWIM7, RAB40C, DHX35, VWDE, ZNF404, THAP10, KDM6A, TMED4,
ARPC4, NAA38, C1orf35, DHX34, HSBP1, TMEM259, TMUB1, GUSB, CFAP97D1, AXIN1, OAF, SNRPD3, C1orf74, KLHDC4, YTHDC2, RSRP1, AZIN2, TTLL5, RAB30, UBE2J2, FAM227B, OGFOD1, PRMT3, NUP50, ARHGEF40,
SORBS1, PLEKHG5, OTULIN, LOC645967, ELAC2, IFNGR1, MYRIP, VPS9D1, MAGT1, DUSP6, TM9SF1, SPTAN1, RNMT, EEF1E1-BLOC1S5, UBR1, PDE4A, TRIM40, PRKCA, PARP9, TMPO, NICN1, RALA, SYNJ2BP, CCT6A, FAM3C,
COX19, TOMM40, QRICH1, PINLYP, BUB1B, GORAB, TSFM, RPS8, SLC22A11, RSRC1, RBM45, SRSF4, WSB2, OSBPL9, MKLN1, HMGN4, MIPEP, FBXO30, GOLIM4, CDKN2D, TARS1, FDXACB1, AKR1D1, RPP14, ZMAT5,
GTF3C5, ZNF268, FOXJ1, UTP18, ARVCF, C19orf44, DCUN1D3, NBEAL2, NSMCE1, MKRN3, STX4, C10orf143, IRAK1BP1, MCEE, PKIG, MFN2, POLR3D, TNRC6A, STMP1, ITIH1, TMED7, TGFB1, EIF4A2, VMP1, LTN1,
COX5A, HSPBP1, FIG4, WDR4, ISOC1, NCOA5, CLTCL1, VPS28, INPP5A, ZNF90, PHF13, OSTC, ADAM9, ST3GAL3, THOC1, C11orf98, TXLNA, DIP2A, EPC1, VARS1, APBA3, ZNF784, AKIRIN2, TNIK, NOXA1,
CFAP90, TCEANC2, ABHD15, RNASET2, CCDC150, CCT6B, TAF11, VPS13B, ERAL1, RWDD2B, BROX, APPBP2, RSBN1, CSAG1, QDPR, CLSTN3, DRC9, MAPKAP1, C16orf95, MATCAP1, SENP2, SWSAP1, RYBP, RIPK2, GARS1,
REXO2, MTFR1, RNF43, CHCHD1, FNDC8, MGAT5B, SOX12, PMVK, ZNF768, ZNF34, ATF7IP2, UGDH, RPSA, RPL37, DCAF15, CTSZ, URB1, CEBPE, COPB1, NAA20, TBC1D8, GPHRA, PGGT1B, PRMT9, MLH1,
MAML2, MYDGF, MND1, AANAT, RNF126, RAB18, SNX1, MCF2L2, NSMCE3, KCTD9, POP4, ZCCHC10, GLT8D2, PPP2CA, PPIC, TBCEL, HERC4, BPTF, ANGEL2, PRXL2C, CCDC3, DDA1, KDM4C, KMT5B, COPS6,
FITM2, SARS1, TTC3, NOL12, BLOC1S6, NDUFA11, ALKBH5, ANXA5, ZNF841, SENP3-EIF4A1, SPPL2A, ZNF460, COX8A, RPGR, UBALD2, CHP1, FANCB, SLC25A5, NUF2, NDEL1, PRKCQ, SCAF11, ANKRD13D, ARPC2, SRC,
PRAG1, BICRA, SOST, ATAD3A, LEPR, DST, POGZ, NHLRC2, DUS1L, UTP3, KANK1, ARHGAP44, UVSSA, ARHGEF11, CLDN1, BPIFB2, ZNF383, G6PD, NDOR1, IFT70A, SLC7A6, AMBRA1, KLF10, SLC25A25, MRPL40,
SLC25A46, ABHD14A-ACY1, ZNF609, MRPS14, EXOC2, UBE2I, PLGRKT, UNC50, TAF1C, RNH1, IFT38, TRIT1, DVL2, MRPL46, SLC49A4, PGK1, ZNF148, NUBPL, RRBP1, IL4R, ISCA2, PHIP, TIAL1, ZKSCAN1, WDR62,
ZNF133, MRPL4, RTEL1, RPS2, ZNF37A, TPH2, GTF3C4, NIPSNAP3B, RBM48, ANKRD52, RBM15, C1orf159, ARL15, OLFML2B, NOB1, PRPSAP1, GPR155, ACSF3, RAD51AP1, DTD1, FAM53C, TMEM50A, DCLRE1C, GKAP1, GRB7,
HACE1, NXT2, MAP3K21, DECR2, MIA3, ASXL1, STAP2, ZFP36, YES1, LENG1, ZNF345, AGTPBP1, PSPC1, CDHR2, TBCE, BAZ2B, NDUFV1, PYGO2, JKAMP, TBC1D10B, ASF1A, TSEN15, ADORA2A, EEFSEC, OTUD5,
EMC2, TFB2M, APOOL, GPBP1, RPL12, KCTD20, POLR3B, RRN3, ZHX1, ZBTB17, RAE1, HES7, KSR1, SLC35F6, SRFBP1, TRIM65, OTUD6B, ATP7B, MYOM3, VAMP2, PSME2, CETN2, HTATSF1, STK17B, DCAF6,
FASTKD5, HERC1, ATG14, PRADC1, DAPK3, CASTOR2, CLNS1A, NOP53, ACTR3B, LEMD2, ZNF558, DIMT1, SLC35F2, LARP4B, HOMER1, GCC1, LATS2, FADD, TMEM217, EHD1, DHX32, RBM12, NLGN2, ASB16, FAU,
HECTD4, ZNF620, PPP1R3D, STAT3, PTTG1, HCFC2, RNGTT, ALKBH3, NEK10, RPL7A, ZFR, EIF4G1, E4F1, MCM2, COX15, PRDX3, GMDS, SLC25A22, TRMT2A, TIMM23B, NMD3, RC3H2, PQBP1, LSM14A, AKAP1,
STK17A, SNN, TLN1, CEP72, IGBP1, NRDE2, TMEM50B, LYRM1, TBC1D7, MAPK11, DAZAP2, CX3CL1, ASDURF, PEX26, POU2F1, DPY19L4, HES4, DNAJC5, KIAA0319, PPP1R15A, MYD88, RNF139, C8G, BRPF3, DDX46,
KIF18B, METTL3, PRKACA, IBTK, YJU2B, PTPA, ADD1, PSMD2, DESI2, MEST, MAP2K4, ZFAND6, ERGIC2, AMDHD1, CNOT4, RAD18, PPFIA3, SPRING, PABPC1, GINM1, MGAT5, BAD, RNF26, KHDRBS1, DNAJC1,
EIF4EBP2, MTMR12, TMEM169, ZBTB39, RTEL1-TNFRSF6B, DPH2, ORC3, PLCXD1, ZNF839, ZNF638, SET, SASS6, UGGT1, MOSPD1, USP40, KDSR, ZNF263, SH2D6, ECSIT, BAX, CNBD2, STAMBP, REV3L, AGFG2, FEM1A,
LIMD1, PDS5B, TENT5A, NCAPG2, TBX10, LIN37, DEPDC1B, PIGQ, EXTL3, MRPL52, TBC1D22B, ADAM15, NGRN, MAP3K11, LYN, TMEM97, TMEM140, NKIRAS2, FAABTP, SLC38A8, METTL23, NDUFA9, UBXN2A, IER3IP1, ZNF674,
QSOX2, JMJD6, ZBTB32, CNGA4, MOK, CEP170B, TET3, NDUFAF8, PPP1R14B, DMAC2L, TNPO2, TRUB1, RMND1, DUSP16, TIMM21, PHF20, JPT1, BORCS8, USP14, ABTB1, IL10, ANKS6, TFAM, TMEM107, CCNYL1,
APC, PURG, WFS1, EID2, MRPL44, MROH8, COX6A1, DOHH, PRORP, PI4K2B, FAM204A, KRT10, LEPROT, APOO, INPP5K, ENTREP3, PSMG2, SIRT3, KCNJ11, PAXIP1, VPS25, ISY1, FBXO38, AMN, SPECC1,
ABAT, CDK2AP2, POLR1E, LRP3, DEK, ATP2A2, ANKZF1, HYCC2, MTHFD2, EIF3L, ESYT2, CAMTA1, CRTC1, PRNT, ELMO2, AKAP9, COX18, UHRF1, FGD6, LDLR, ATG4A, MEMO1, TBC1D4, CIRSR, RPL5,
ARV1, PBX1, RAB5A, KLHDC8B, CPSF4L, SNAP23, ATP6V0A2, EME1, MNAT1, CCL20, RHOT2, BCS1L, ATP5F1E, ZFPL1, MBLAC2, MRPS7, TXNDC9, ANKRD27, TRAPPC9, PSMD14, TYSND1, CTBP1, PSMD10, BBX, SLC39A1,
METTL22, SBNO2, ASPHD1, KCTD2, GFI1, MIIP, XYLT2, GGA2, RBMXL1, RFXANK, PARP16, VASP, METTL25B, PCNX3, AAAS, SDF4, STX16-NPEPL1, ANO8, CCDC34, RNF151, HGH1, C6orf52, GSTA4, MOSPD2, RTKN2,
TUBGCP2, RBM33, ATOH8, ZBTB12, BIVM, HIC1, MRPL43, PGBD4, KDM2A, AP2A2, AURKA, RHBDF2, RRS1, SRRM2, PCED1B, TEX22, WDR83OS, CCT7, RASSF8, PRKRIP1, ZMPSTE24, CDC20, ATP6V0B, ATP11B, PERP,
LIAS, MBNL2, RFK, SPHK1, ATP1B3, BSND, SETD1A, CDCA4, CCDC69, TAP1, SCAND3, MARCHF3, CDC16, TATDN3, MORN1, MRTFA, CALCOCO1, GTF2H4, ZYX, ADAP2, ST3GAL1, SHLD1, SELENOS, UBA5, MTERF3,
ARSG, HM13, LMNA, ACTR5, COA4, THAP11, CCM2, ARHGAP4, SAP30BP, CHMP3, PTAR1, RAP1GDS1, KANSL1, SLC71A3P, ZGRF1, R3HDM2, SIN3B, SAYSD1, GAK, COPS4, CDK4, TXN, ZFAND3, ACVR1, LARS2,
GBF1, XRCC2, PIPOX, FEM1B, PIGC, CHRD, PROC, CHEK1, RNFT1, PBRM1, FPGT, PPP1R13B, RAP1B, TIMCC, VWCE, TMEM160, ZNF19, GTPBP3, EIF2S1, RPL23A, LNP1, VTI1A, ARHGEF39, TRIM41, UBC,
KIDINS220, IGF2R, ITSN1, PLEKHJ1, HTT, EXD3, ABCF2, RTN4IP1, GBA1, ZNF592, EMSY, SCAMP5, CBLN3, FICD, RPL24, PROKR1, AKAP3, SLC66A1, FTH1, NSD2, YPEL5, CUTA, COQ6, FAM114A2, OBSL1,
PRR29, DRC3, YJU2, VASN, INO80, AP4E1, PTDSS2, DNAAF1, PIGK, GEMIN7, MCAT, NUMBL, ERC1, ZNF75A, ACVR1C, FBRS, CORO6, PUS7L, COX20, PNMA8A, SLC19A2, RALGAPA1, NCOA7, PTBP3, ZFHX2,
MOAP1, GRWD1, RPLP1, LNPEP, PIGL, VCF2, BCL2L2, CD300LG, MRPL27, ORMDL2, U2AF2, NUP88, SPOCK2, TXNDC12, CHCHD4, STK33, SRPRA, TMEM44, ATP6V1B2, DNAJC17, WARS1, CENPB, ZBTB35, PTMS, TUBB4B,
SIK2, ERCC6L, RHBG, SGSM2, ALG14, CREB3L2, VIRMA, EPOR, IGLV6-57, ATP5F1C, BCL7B, SERP1, NDST2, GTF2H5, BMP8B, CPNE7, FSAF1, RCOR2, NAPRT, FBXO21, SYMPK, ZNF496, VPS13D, ANG, LCLAT1,
STXBP3, PUM1, CHKA, NOC2L, BCL7C, FLNB, SEPTIN12, PSME4, MOSMO, ACLY, CCDC137, NIBAN1, SH3GL1, TMEM177, PENK, ZNF200, DMTF1, RUVBL1, NT5C3A, OXLD1, TMEM267, CHCHD2, ZC3H12D, CBFB, SELENOW,
PC, TNFAIP1, RAB3GAP2, PHOSPHO1, ACTMAP, PIGW, SMPD1, AMBP, MPHOSPH9, AAGAB, UBN2, BAK1, ACSS2, EIF5, HERC6, CHPF, RIC1, AUH, ZNF598, RUNDC1, KRT10-AS1, PMS2, GTPBP10, TCTN3, TAF1D,
TAF6L, PPP6R2, ETFB, ZMYND19, MAMDC4, SDHAF4, TMEM230, PPP1R12A, SLC25A14, SARAF, FOXJ3, SLC38A12, SPAST, RPIA, NCK1, LRRC74B, ALKBH2, AARS1, CLTB, ENDOG, B2M, AURKC, CCAR1, NIP7, SNX29,
ABLIM1, CDIN1, TRAPPC5, SUMO3, REEP4, NEURL2, CDC25C, PRDX2, ZBED8L, ARFGAP1, DOT1L, WDHD1, BCAS2, NEIL2, PIAS1, UBXN4, GIT1, ANKRD40, THAP12, ANKRD54, EIF4G3, C8orf44, DLC1, TRMT10C, FAM111A,
ZNF324B, ANKMY2, SLF2, TRMT112, MDH2, PEG3, INTS6, RBKS, NOXO1, LIN54, NELFCD, TJAP1, PKP2, ST6GALNAC4, DYRK2, MKS1, LTBP2, MRPS35, METTL5, RAB43, FKTN, C8orf33, ALDH6A1, AXIN2, CIMIP5,
TSLIG3A, NSD3, SOBP, TM9SF2, UQCRC2, YTHDF2, GPSM3, SLC17A9, WDR18, TSPAN4, GDF6, SLC44A2, HSPA4, PDS5A, CIB1, TSPYL4, MALT1, DAGLB, WAPL, BTBD10, SNX2, PGBD5, SIX4, ZFAND2B, SRSF2,
WDR25, PEBP1, EML6, TPM4, EXOSC1, ZNF799, SUPT6H, SUGP1, NUCB2, SLC25A3, PHF21A, SETD1B, PHETA1, BYSL, RPS6KB2, GTF2F1, ITGA6, GAA, DYRK3, LUC7L3, MAPT, RCE1, RAD23A, ITFG1, LRRC24,
EXOC3L1, PI4K2A, RBBP5, ZNF134, MFSD2B, MED13L, STIP1, ATP6V1G2-DDX39B, RNF207, SLC66A2, BRD8, UAP1, POU2AF3, MPV17, POLR2B, CSPP1, NEURL4, RPL4, VPS26C, UBE2A, MOV10, PHKB, RASA1, RHEBL1, ARF1,
GNAT2, THADA, KCTD18, USP46, SLC38A9, SERPINF1, PSTK, GALNS, ZNF551, MSX1, ATAD2, NPHP4, PKNOX1, PALB2, SUGT1, SFPQ, ZNF277, RASL10B, KMT5A, PRSS35, SGO1, TMED1, DRAP1, MIS12, TCAP,
SLC67A1, SLC25A51, MAP3K7, FXR1, DNAJC24, RNASEK-C17orf49, G2E3, MASTL, DCTN6, SPPL2B, NUDT2, CAGE1, CHFR, FYN, FOSB, NDUFS2, MTX1, ARFGAP2, PEX12, NIPSNAP1, GLIPR2, HPS5, OGFOD3, SPHK2, SOAT1,
USP8, ANAPC1, CLUH, PAN3, CRKL, GSE1, KDM5A, RAB20, OCLN, TGIF2-RAB5IF, TMEM120B, MAN2A2, HNF4A, RNF41, TEDC2, LRRFIP1, CDAN1, NUMB, HEATR1, COQ10A, HNRNPL, CDC27, TNFRSF10B, KIFC1, DSE,
ZNF318, RND1, DAXX, STAM, NINJ1, AGRN, EGR1, PIH1D1, TCFL5, CTDNEP1, PRR11, DNAJB6, SPIRE2, CPSF2, CPSF3, SUV39H2, TP53I3, KBTBD4, STMN3, UQCC1, MTDH, TMEM14A, EID2B, PGP, RPS6KA5,
INTU, ZNF692, LRFN4, THAP6, RELN, SNX6, MRM3, KNL1, EIF2D, TLCD3B, MAGOHB, MYCBP, TMEM60, SDCCAG8, HYCC1, CIAO1, FRMD8, CNOT12, IBA57, AIMP1, TMEM41A, CDCA7, PRPSAP2, ORC6, RBM28,
IKZF1, WDR82, GTF3C3, MAGOH, POP7, RARA, SAXO1, LRIG2, NR1D1, ZRANB2, ACAD8, INKA1, FAM86C1P, RNF138, THAP8, DHRS3, PKIB, PAFAH2, PAPOLA, TXNDC5, TPM3, SEC13, PCMTD1, ZNF888, MSTO1,
FBH1, GCLC, CDK2AP1, NDRG3, ACOX1, TNFAIP3, ASH1L, NFKB2, AOX1, BECN1, UBTD1, SETD6, HSP90B1, ANXA9, ARL8A, MRPL51, ARL8B, TMSB4X, FAM91A1, TOX4, CCDC43, PRMT2, FRAS1, PDXDC1, PPP2R1A,
GNB2, CAPN7, BCAS4, NRDC, TRIAP1, EIF4A1, RAB10, GLTPD2, SSBP1, PLBD2, TAX1BP3, RPL14, CIB2, CBX3, UBFD1, MRPL47, TRIB3, PROSER1, ACTN4, TOR1AIP1, SLC16A3, KCP, SIRT1, PAN2, CAMK2G,
DNAJB9, CNOT7, EAPP, DPY19L1, SNX10, HAT1, SDR39U1, FCGRT, TMEM205, SETDB1, MAP4K2, RFC2, GTPBP1, SLC20A1, ZNF276, SHF, ITIH3, XRRA1, CFAP54, ZNF490, ZNF561, TASOR, EPN1, ATP8B3, HS3ST5,
APOM, MAN2C1, ZMIZ2, PNPLA3, IER3, AHCTF1, PXMP2, DNAJC28, ERF, SSR2, TGS1, UQCRC1, BAG1, FLNC, CINP, PTPRU, BNIP2, IDH1, INTS5, TOMM34, CLTC, DENND4B, MAZ, KLF16, FAM133B,
THUMPD1, ZFAND5, MIMS2, FAM219B, NTHL1, PPP1R7, DHX16, SNRPA, SLC7A5, FGGY, BANP, ZNF593, MYL6B, ACTR3, MROH1, GOSR2, MRPL3, ALDH5A1, KLHL17, SNAPC2, PMPCB, ZNHIT2, CASC3, ZYG11B, ZNF282,
ZNF12, NPFF, ACBD7, NR4A1, ZNF184, LGALS3BP, TSNAXIP1, PFKFB3, ZBTB7A, CWF19L1, DNAJC27, MRPL54, TIMM50, SFSWAP, PPIG, STX1A, ZSCAN16, PPP1R3C, ZNF8, TASP1, ATE1, SLC29A1, KREMEN1, C9orf72, NFKBID,
RNF220, ZNF622, DNAJC16, RBPJ, RFWD3, GANC, PUS10, PFKL, ATF7, UGCG, INSIG2, LRRC46, FCF1, RPL28, ZC3H13, TULP2, MGAT4B, SELENOH, ZNF230, STOM, USP24, WDR83, HSD17B8, ATP13A4, ARRDC3,
NUP42, STX2, NUDT8, MPND, SHCBP1, CLP1, SMG9, LANCL2, ARHGEF10, H2BC17, SCO2, MTERF1, SDHC, METTL6, NFE2L1, HOMER2, PHB1, UACA, DIS3, OGG1, CEP85, AP5Z1, TUBA1C, PCCB, AIRIM,
SPG7, MAP4, TRIM27, HAUS8, RAB3A, SNRNP48, SPRYD3, SLC31A1, SAMHD1, ARMC9, ZNF587, MYBBP1A, HGFAC, MYH9, IMMP1L, RNF6, ATF2, DNMT3B, FKBPL, APOL2, SPAG16, NACC2, FIRRM, ZNF397, DTL,
ABCB6, PPIE, CCDC146, AHCYL2, SMPD3, HMGN2, COQ10B, DHX38, KIAA1328, FAM168B, RSPH1, TFB1M, LONP2, NDUFB2, FAM50A, PPP6R3, HLA-DMA, TMEM14B, TCP11L1, MRM2, ZNF619, SAMD11, USP35, TRIM23, GORASP2,
ZNF511, NOSIP, DENND5A, DLX6, VPS39, CCZ1B, STRN, RTL10, SEPTIN1, LPCAT3, C6orf136, UBE4A, NSMCE2, TRUB2, KLHL23, DCAF4, H4C1, ZC3H18, ZDHHC16, COA1, NUDCD3, KLHDC9, POLR2C, FKBP3, ABHD12,
PPDPF, RBM14, OBI1, ZNF75D, ABTB2, LPGAT1, EPPK1, SDHAF2, ARMC2, POU6F1, BFAR, ZNF587B, ZBTB45, STAU1, ARFGAP3, SARDH, COPS2, ITSN2, ATP6V1C1, NOL6, ARHGEF7, WWC2, CLDN6, NVL, PDE7A,
MAP3K5, TEX38, FRG1, CPNE1, ADPRS, SMIM19, PPIF, PMM2, CLN3, SNAI1, CHSY1, DROSHA, SMARCA1, DIABLO, ZMYM6, SCN5A, CCDC77, GCC2, HNRNPA2B1, CTSO, SLMAP, KHDC4, PANK4, CEP126, RPL21,
TSPAN14, IGLV1-36, ACER2, BPGM, HSD17B10, TSPYL2, SPAG1, TEX9, SLC25A32, MAF1, ARL2-SNX15, S100PBP, SHMT1, DEPP1, ABHD17B, CDC25A, VGLL4, RNASEH1, CSRNP2, DRC7, EEF2, NUP205, NFASC, ARID2, YWHAG,
NRBP2, FXN, ATRAID, FLOT1, ZNF652, C21orf91, SNX4, C6orf120, ZBTB22, JMJD4, MECR, PLIN3, DNAJC14, ATG10, BDH2, AUP1, SAV1, MYG1, HNRNPDL, FBXL20, SSRP1, ZNF891, DCP1B, LCA5, CCAR2,
TIGD5, TMEM186, RPL23, OAS3, E2F2, PIGF, CRYL1, LYPLAL1, CELF1, VPS11, C5orf22, DUT, DNAJB2, GOLPH3, EPHA2, RARS1, MARCKS, PRKRA, PPRC1, ANAPC10, NUP37, APLP2, UBXN11, SLC35E2A, NR2F1,
CA8, PGS1, LYPLA2, ARL14EP, CCDC102B, GAPVD1, IFI27L1, RPS16, LRRFIP2, SYS1-DBNDD2, GPATCH3, RAD51C, ADAP1, AMOTL2, PABIR2, ZNF280A, CENPA, CBFA2T2, ANAPC15, MAPKBP1, SIRT6, MDM4, DHX58, SLC38A10, ABT1,
NCAPD3, UFM1, RPS7, TUBB2A, CANX, KIF21A, PDSS2, EIF2B1, WDR45B, UBE2Q2, RASGEF1C, TERF2, TMEM69, RPE, SERAC1, CXXC1, ZCCHC9, MINDY3, PRMT5, ZNF337, ZNF644, CEP70, ZNF594, ZNF273, ZNF821,
CCDC83, ANKRD18A, CCDC157, EXOSC8, ZNF512, HMGA1, ZNF25, PNO1, ZNF304, MGAT4A, CFAP298-TCP10L, SLC24A1, ZNF251, PLEKHM3, CPS1, WDPCP, EFEMP2, FAM156A, LSG1, IVNS1ABP, NXPH3, CHMP7, MBNL1, ZNF555, ARPC3,
SCMH1, RRM2, DNM1L, NAA25, GMIP, CTNND1, BLTP1, CSNK2B, ZNF606, TUFM, STK32C, KHK, CHCHD10, THBS3, JRK, FOXL2NB, MRPS33, PKM, NIT2, DRG2, LAMC1, U2SURP, IL17D, NCOA2, PLXDC1,
AOPEP, YBEY, SP3, METRNL, PARP10, C6orf47, TOP2B, CPEB2, FCHO1, CXorf58, H2AX, TATDN2, TEX55, C9orf40, RIC8A, ZNF749, SNAP47, KCNB1, CEP192, NXN, CTU1, SMIM10L1, DIS3L2, DNAAF8, BCAS3,
RDH10, NPDC1, SPPL3, WASF1, MTHFR, SMURF2, IFT172, ALKBH7, TMEM38A, ZBTB7B, EIF3B, RPL34, H1-0, FBXL5, CCNB1, ZNF655, FOXA2, GINS2, SIGMAR1, TARDBP, HIBADH, PYCR2, REST, CIMIP2C, HELQ,
BAP1, COMMD3-BMI1, CNP, LRPPRC, SLAIN1, PNPLA4, TSC2, TP53BP2, ECT2, RPL27A, ISM2, TAS1R1, ESAM, RB1, SLC31A2, CLN6, MCOLN1, PPP1R13L, CCDC163, TCF7L2, ZNF550, IGF2BP1, C2CD3, TRIM35, CEP78,
SMURF1, C14orf119, NOLC1, HINT2, CDC26, CENPN, GRIPAP1, FANCM, NEK4, ZBTB49, USF1, GPT, TARBP2, SPRYD7, SHKBP1, C2orf81, MATCAP2, FRA10AC1, ST7L, MDM2, TVP23B, CHAC2, ATP6V1E1, PTP4A1, PABIR1,
CERS6, TCERG1, MEX3C, TIMM10B, C2orf15, LDHA, PPOX, PLD3, SLCO4A1, PROCA1, NSDHL, ATP8A1, SH3BP5L, HDAC8, ACO2, SPAG4, GPCPD1, STX5, TMPPE, NOL11, TMEM147, LRWD1, GDI1, PLOD1, NGLY1,
SOD2, ZNF843, LLGL1, GPC6, CT45A1, SDHD, TDP1, PRRC2A, PIK3R2, BUB1, POLR3H, BAZ2A, DR1, NOPCHAP1, KPNA1, C2, GMEB2, TATDN1, CMPK1, C19orf12, DNAAF11, COPS9, PSCA, NFKBIL1, MRM1,
IRAK2, APPL1, DYNC2I1, OBSCN-AS1, KMT2E, PHRF1, CHMP4B, ACBD5, LRCH4, ACTR10, ZSCAN21, PPP2R5A, CTCF, NBN, PIH1D2, SMARCC1, TMEM201, GTSE1, RABEP1, ANKRD12, TSC22D2, SLC1A5, CIC, ZNF672, RHBDL1,
RELCH, GNAZ, ANKIB1, TF, B3GNT4, PIGU, ABHD8, NUDT3, DTWD2, EPOP, ASB3, MCCC2, PIK3C3, PARP2, ARL13B, ZNF76, ZNF597, RANBP10, GPATCH2L, SLC15A4, USP19, SDE2, RFX7, ZNF45, MEAF6,
NEK1, SAMD3, CYB5R5, HIGD2A, TTF1, CNOT8, EDEM1, NPM1, RBIS, RGS5, GGCX, ACADVL, ZNF783, RITA1, TTI2, CHST14, SYF2, STRIP2, PRRC2B, HNRNPA0, CCDC144NL, C11orf68, MTX2, HAUS1, RIOK3,
RAMAC, CDK7, SEC14L1, RCC2, CDK9, DHX30, SBF2, VARS2, SZT2, C1orf56, MICOS10, ZNF326, DXO, DCAF17, PLPP5, C1orf174, MBD4, C2CD2L, ZNF317, TPD52L2, ZDHHC7, ABHD16A, PAAT, MED20, PLPP6,
TCF7L1, KHNYN, TMEM115, BBLN, DALRD3, NOL10, RBM12B, DMTN, CCNA2, TRIM26, BIRC2, ATF4, AMIGO2, SLC61A1, PCYOX1L, FHIT, DPF3, SPCS2, LRRC57, INIP, ELP4, FAF2, CD320, GCN1, ZKSCAN2,
PRIM1, CENPO, POLB, ZNF174, CLPB, TULP3, SELENOI, POLR2I, DACT3, SSR3, GPR137, EMP2, ERCC5, POLR2G, MPST, CTDP1, KIAA1549, GGA3, WWP1, PDCD2, RPL27, ARMH4, RNF168, MCU, NCSTN,
JRKL, RPS20, PIN1, CIAO2A, TZMP1, SRCAP, EXOSC3, CIP2A, IRF2BPL, IFT80, CRB2, FBXW9, DOLPP1, COX14, NDUFC2-KCTD14, IVD, MTHFD1L, CAPN1, MISP3, BCL9L, PTDSS1, SPACA9, POC1A, ARFIP2, CASP3,
LRP1, MTA2, KPNA5, RASD1, CYP20A1, TCF12, TESC, EEF1D, WDR91, SMARCD3, UBL7, RAB3D, SECISBP2, FBXO5, RPL13A, DAAM1, TOMM5, MC1R, TIPE1, FIBP, ZNF107, SLC26A5, DUSP3, NUP153, KIAA1143,
GTF3C6, CHML, CDC45, GFM2, ZFPM2, TSEN2, CHCHD6, APOC3, TOR1AIP2, TFEB, ZNF394, DDX52, FANCE, ZNF333, KIF2C, KCTD21, CCDC66, EMC1, MRPS24, OTUB1, C2orf69, ZNF563, ESRP2, SMTN, PPY,
WBP4, TRPM7, DLX1, DPH1, SEZ6L2, SLFN5, GNB1, MSRA, MED22, TMEM79, TOR2A, PDCD6IP, INVS, TOP3A, ZNF280D, ZC3H7A, RANGRF, CWC22, ETFA, RSAD1, FAM13A, TPGS2, ZSCAN25, STAG1, PROZ,
CAPN10, ZZEF1, RANBP1, ARAP1, LRIF1, OGA, PCED1A, DIO1, ZNF354B, FOXQ1, PLA2G15, HEATR5A, MEX3D, FHIP1B, PES1, PUS3, TSEN34, TRAPPC2L, TMEM181, DGKE, POLR3GL, MYL12B, DDX25, WDR45, CATSPER4,
DESI1, GPBP1L1, ARMH3, PFDN2, GNPAT, RPL29, DENND2B, EAF1, HGSNAT, TRAPPC1, SRP19, SLC16A6, ABCD4, CACTIN, RPRD1A, ATG2A, RECQL, UVRAG, UBAC2, PSMC2, PUM3, TAL1, TMC7, SLC38A6, LETM1,
SPATA2L, TLCD2, HIVEP3, LATS1, YDJC, JMY, PGM3, EEF1E1, GNPDA2, RSRC2, GTPBP2, RETREG3, IP6K1, TFIP11, FARSB, GNG7, UROS, MRPS17, BICD2, COL27A1, GALC, NKD1, ZC3H4, NDUFAF2, PRR3,
ZDHHC17, RAB1A, TENT4B, ATP6V0C, SAP30, SFXN5, RGS9BP, TRMT1, USP5, COG5, ACTL6A, ZNF649, HRC, GMCL1, WRN, ZNF213, PEX11A, SFTA2, ZNFX1, BLCAP, DQX1, DUS2, TRMT5, RELL2, TXNDC11,
TMEM135, EFCAB11, USP28, RHOC, NSA2, ARL6IP4, TM7SF2, FOXK2, MRPL15, HNRNPH2, ATP5PF, POLR3E, TEN1, TIPIN, MCM5, ANKRD13A, SLC9A8, UBXN6, PLCXD2, RPF1, STRIP1, MET, PCDH1, SLC25A42, HMGCL,
NLE1, CCNT2, DDX24, RBM4, DYNLT2B, CNNM3, SLC25A12, C4orf46, THNSL1, MED25, SERBP1, RIBC1, MICU2, UBXN7, SMARCA5, ZNF714, TOPORS, NDUFA3, HIGD2B, CAB39, CILK1, CTR9, FBXL19, ILKAP, CHKB,
TBC1D16, ESRRA, RPAP1, IRF1, GET1, IQANK1, ETV3, STK38L, MAP3K3, ZNRD2, SEC61G, FLOT2, RPL36A-HNRNPH2, ATP8B2, GTF2B, SLC45A4, ZSWIM3, NUDT4B, CARS1, CBR4, PDIK1L, ALG2, XPNPEP3, LTA4H, RMI1,
JMJD1C, SMC6, NUTM1, TP53BP1, PSMA7, NSUN6, NENF, PNPLA8, TTI1, SLX9, COPZ2, SMCR8, RPLP2, RPRD1B, ATP5MF-PTCD1, NMT1, MAP2K5, TMEM68, SLC25A4, RABEPK, DFFA, SLC30A7, CEP68, TTC21A, INO80E,
GADD45B, H2AC20, CAT, SYT7, FGFR1OP2, VAX2, GPR137C, HDLBP, NCBP2AS2, TIMMDC1, STEAP1, NPLOC4, ESCO2, MCF2L, NELFE, C12orf57, VPS16, ABLIM2, SRSF7, DMGDH, CCDC159, PHB2, RASAL2, KLHL20, PRR14L,
PREPL, EEF1B2, SLC17A7, NEDD8, ZNF511-PRAP1, BRCC3, BCAS1, CATIP, AUNIP, DIXDC1, ZNF500, JUNB, UBQLN4, MAK, ZNF169, C17orf100, SDF2L1, MSRB1, RWDD3, WAC, DNM1, BFSP1, SEC23A, ACADM, GPAM,
SANBR, PEX16, GPAA1, PAPOLG, NAGA, LRRC37A3, RRAS2, RNF141, PCSK4, POFUT2, ABL1, RBM26, TUSC2, MON2, SENP7, DDI2, WIPI2, ANKRA2, C6orf62, POMT2, METTL16, NCAPD2, EPB41L4B, DSP, FAM149B1,
SLC35E1, TMEM214, CTDSP1, HARBI1, KIF23, GATAD1, SLC9A1, OAT, SLC25A10, PRR7, NDUFA7, CTH, SLC39A11, ODF2, SRR, COX4I1, PBK, GUK1, PHTF1, STOX1, TSHZ1, PHF5A, BABAM1, CENPL, NKAIN4,
WASHC4, NFKBIA, ANAPC4, NEK5, PARD6A, RPS19, COA5, HEXIM1, DSCC1, BCL2L12, BCAR3, CIAPIN1, RP9, SLC60A2, ANKRD39, VMAC, BRIP1, TMEM182, RBMX, IL17RB, SMG5, PIDD1, HPCAL1, CCZ1, NCAPH2,
MSMO1, RER1, UBE2W, GTF3C1, ZNF680, TCF19, FAM32A, ZNF416, CKLF, ASAP2, RBM5, ITGA7, TMEM42, SELENOP, GPR162, ALDH4A1, SAR1A, BUD23, IRS1, MFSD11, PHF10, VAPA, DHX57, SEPHS2, CRABP2,
HMCES, SEC11C, TXNDC16, COPE, LOC112694756, RFC5, ARF5, PSMB7, TPST1, TEDC1, TAOK1, ASPSCR1, HACD2, TEKT1, LBR, ZNF789, DCPH1, NANS, ERGIC3, CUL4A, PDK1, SUFU, MAGEA8, C7orf57, ZFAT,
POLR3F, HSD17B12, ZIM2, BRAP, PSMD12, PSMD11, DIP2B, NRAS, TACO1, HSCB, HUS1, PCK2, RBM3, EIF3G, TSPAN13, RBM34, HPN, MTOR, ARL4A, ABCD3, HNRNPM, PUSL1, KCNE2, LGR5, CFAP96,
BIN3, CASP9, FBLN2, MRPS18C, CCDC134, TTK, NUP188, RAB39A, RALBP1, BTG1, COP1, FCHO2, ALKBH1, CREB1, SUDS3, PLPP1, PARPBP, BRIX1, FAM216A, FBXO42, FAM222B, KPNB1, KLHL22, CNTD1, SLC1A4
